Organism: Homo sapiens
Source: MSigDB 2026.2.Hs, GO biological process

Members (268):
MACROH2A1, POLR3C, MED18, SPI1, INTS6, MED25, MED21, UBTFL1, ELOB, TAF4, FOXO1, INTS14, CDK4, ERCC2, TAF11L13, CEBPA, NCOR2, BRF2, KMT2A, SGF29, POLR3E, POLR2E, DPY30, MED22, POLR1D,
POLR1F, TAF6L, GTF2F1, RPS3, WBP2, MYC, POLR2A, MED10, SUMO1, POLR2J, PSMC6, RRN3, KDM1A, GTF2A1, INTS9, NFKBIZ, INTS3, MED6, MED27, MED26, MYOCD, ASH2L, HDAC3, POLR1H, DRAP1,
APOBEC3F, E2F3, POLR2M, FOSL1, TAF11L12, POLR2B, TAF5, SMARCB1, BDP1, FAM47E, CAVIN1, MED31, RBX1, NFKBIA, HNF1B, TAF12, TET3, POLR1C, TBP, POLR2K, TAF11L3, SIN3A, TAF9, INTS13, MED1,
MED17, MED15, APOBEC3A, GTF3C2, MED14, MNAT1, INTS4, TAF11L11, INTS10, TAF4B, RRN3P2, TAF13, PPM1D, UBTF, TAF1L, HEMK2, HEY2, POLR3A, KAT7, INTS5, GTF2H5, THRA, UBTFL6, TRMT112, DHX36,
NCOA6, PPP2R1A, PADI2, INTS12, TAF3, TAF1B, ATAD2B, L3MBTL3, KDM5A, HNF1A, PIAS1, RBM14, MITF, MED23, POLR3B, TAF11L2, RBBP5, GTF3C1, TAF11, POLR1B, APOBEC2, MED19, NOC2L, POLR2I, INTS11,
CCNH, TAF1, POLR1A, POLR2G, WDR5, SUB1, MED13, MED12, POLR3F, KAT2B, POLRMT, ARID1A, TAF8, PPARGC1A, NKX2-5, CTCFL, POLR3G, TAF6, POLR2D, MAZ, MED8, BAZ2A, TAF10, JUN, POLR1E,
MED24, MED9, GTF3C6, GTF2H2C_2, GTF3C5, POLR3K, TAF9B, HMGB1, SAMD1, INTS1, PAXIP1, NME2, SPHK2, TET1, CRCP, BRD7, SMARCA5, ZNHIT1, NFKB1, GTF2B, SMARCD1, PHF2, BRF1, POLR3D, PRMT3,
GTF3C4, GTF2A1L, MED30, MED20, MED11, OGG1, TAF2, MED7, APOBEC1, TAF11L7, TAF11L9, ARMC5, BCLAF1, INTS8, GTF3C3, ELOA, APOBEC3C, APEX1, MED4, GTF2F2, POLR2L, KAT8, ARID1B, MED28, TET2,
EP400P1, ERCC3, CREB1, NAT14, POLR2F, TAF11L10, SETX, GTF2H2C, SIRT7, EP300, ELOC, ATAD2, KDM1B, CAND1, TAF1C, RSF1, TAF11L4, MED16, TP53, ZNF451, GTF2H3, SMARCA4, TAF11L14, POLR2C, TFB1M,
TBPL2, ATF2, TAF7L, TAF11L6, CDK7, SRF, TAF11L8, PWWP2A, POLR2H, ESR1, CDK9, PPP2CA, EGR1, AICDA, E2F2, GTF2E1, ARID5B, TAF7, RRN3P1, GTF2H2, TFAM, MED29, INTS7, USP21, GTF2H1,
GTF2E2, NCOR1, CTNNBIP1, INTS15, GTF2H4, TFB2M, DR1, SIN3B, POLR1G, GLYR1, SNAPC5, GTF2A2, INTS2, TWIST1, VPS72, MEN1, TBPL1, POLR3H

Gene set: GOBP_DNA_TEMPLATED_TRANSCRIPTION_INITIATION
DNA-templated transcription initiation
Exact source: GO:0006352
